Transcription factor: TP53 (tumor protein p53)
Organism: Homo sapiens
Source: TFLink, small-scale evidence (part 1 of 3)

Targets (431):
- MDM4: chromatin immunoprecipitation assay, inferred by curator [GTRD, ORegAnno, PAZAR, ReMap, TRED, TRRUST]; PMID 29126285, 20372076, 26578589, 18971253, 27924024, 20036872 and 2 more
- BNIP3L: chromatin immunoprecipitation assay, inferred by curator [DoRothEA, GTRD, ReMap]; PMID 18431400, 31340985, 29126285, 27924024
- ABCC4: chromatin immunoprecipitation assay, inferred by curator [GTRD, ReMap, TRED]; PMID 29126285, 27924024, 17202159
- MMP2 (matrix metallopeptidase 2): chromatin immunoprecipitation assay, electrophoretic mobility shift assay, inferred by curator [DoRothEA, GTRD, HTRI, ORegAnno, PAZAR, TFactS_via_DoRothea, TRED, TRRUST]; PMID 10029407, 18431400, 31340985, 26578589, 9343394, 19939245 and 8 more
- TNF: chromatin immunoprecipitation assay, inferred by curator [GTRD, TRED]; PMID 27924024, 17202159
- RAD51: chromatin immunoprecipitation assay, inferred by curator [GTRD, TFactS_via_DoRothea, TRED]; PMID 17202159, 22761861, 16398215, 27924024
- TP53: chromatin immunoprecipitation assay, inferred by curator [GTRD, HTRI, ReMap, TRED, TRRUST]; PMID 15908423, 29126285, 16990849, 22532570, 11032029, 27924024 and 3 more
- CENPA: chromatin immunoprecipitation assay, inferred by curator [GTRD, IntAct_via_DoRothEA]; PMID 21741598, 27924024, 24234451
- E2F4: chromatin immunoprecipitation assay, inferred by curator [GTRD, ReMap, TRED]; PMID 29126285, 27924024, 17202159
- PAX5: chromatin immunoprecipitation assay, inferred by curator [GTRD, ORegAnno, PAZAR, TRRUST]; PMID 8521821, 22105368, 26578589, 18971253, 27924024, 21319196 and 1 more
- HRAS: chromatin immunoprecipitation assay, inferred by curator [DoRothEA, GTRD, TFactS_via_DoRothea, TRED, TRRUST]; PMID 18431400, 31340985, 9662334, 22761861, 29087512, 27924024 and 2 more
- IFI16 (interferon gamma inducible protein 16): chromatin immunoprecipitation assay, electrophoretic mobility shift assay, inferred by curator [GTRD, HTRI, TRED, TRRUST]; PMID 11146555, 18974396, 27924024, 17202159, 29087512, 22900683
- EDN2: chromatin immunoprecipitation assay, inferred by curator [DoRothEA, GTRD, ORegAnno, PAZAR, ReMap]; PMID 29126285, 18431400, 31340985, 26578589, 18971253, 27924024
- GAS1 (growth arrest specific 1): chromatin immunoprecipitation assay, inferred by curator [GTRD, ReMap, TRED]; PMID 29126285, 27924024, 17202159
- TP53TG5: chromatin immunoprecipitation assay, inferred by curator [GTRD, TFactS_via_DoRothea, TRED]; PMID 17202159, 10719363, 22761861, 27924024
- BDKRB2: chromatin immunoprecipitation assay, inferred by curator [DoRothEA, GTRD, ReMap, TRRUST]; PMID 15632413, 29126285, 18431400, 31340985, 27924024, 29087512
- E2F5 (E2F transcription factor 5): chromatin immunoprecipitation assay, inferred by curator [GTRD, ReMap, TRED]; PMID 29126285, 27924024, 17202159
- PLK3: chromatin immunoprecipitation assay, inferred by curator [DoRothEA, GTRD, ORegAnno, PAZAR, ReMap, TRED, TRRUST]; PMID 29126285, 18431400, 31340985, 26578589, 18971253, 27924024 and 3 more
- NFKB1 (nuclear factor kappa B subunit 1): chromatin immunoprecipitation assay, inferred by curator [GTRD, ReMap, TRRUST]; PMID 10580151, 29126285, 11032029, 9528861, 10348347, 27924024 and 2 more
- GAMT: chromatin immunoprecipitation assay, inferred by curator [GTRD, ReMap, TRED]; PMID 29126285, 27924024, 17202159
- PTGS2: chromatin immunoprecipitation assay, inferred by curator [GTRD, ReMap, TRED]; PMID 29126285, 27924024, 17202159
- SFN: chromatin immunoprecipitation assay, inferred by curator [DoRothEA, GTRD, HTRI, KEGG_via_DoRothEA, ReMap, TRED, TRRUST]; PMID 17404570, 29126285, 27899662, 18431400, 31340985, 27924024 and 4 more
- NHLH2: chromatin immunoprecipitation assay, inferred by curator [GTRD, ORegAnno, PAZAR, TRED]; PMID 17202159, 18971253, 27924024, 26578589
- CD44: chromatin immunoprecipitation assay, inferred by curator [GTRD, IntAct_via_DoRothEA, ReMap]; PMID 18614011, 29126285, 27924024, 24234451
- MMP1: chromatin immunoprecipitation assay, inferred by curator [GTRD, ReMap, TRRUST]; PMID 29126285, 29087512, 15108353, 27924024
- HMGN2: chromatin immunoprecipitation assay, inferred by curator [GTRD, ReMap, TRED]; PMID 29126285, 27924024, 17202159
- S100A2: chromatin immunoprecipitation assay, inferred by curator [DoRothEA, GTRD, ORegAnno, PAZAR, ReMap]; PMID 29126285, 18431400, 31340985, 26578589, 18971253, 27924024
- PCNA: chromatin immunoprecipitation assay, inferred by curator [DoRothEA, GTRD, HTRI, ORegAnno, PAZAR, ReMap, TFactS_via_DoRothea, TRED]; PMID 29126285, 18431400, 31340985, 26578589, 22761861, 18971253 and 5 more
- MAD1L1: chromatin immunoprecipitation assay, inferred by curator [GTRD, ORegAnno, PAZAR, ReMap, TFactS_via_DoRothea, TRED, TRRUST]; PMID 29126285, 26578589, 22761861, 18971253, 12876282, 27924024 and 2 more
- TFRC (transferrin receptor): chromatin immunoprecipitation assay, inferred by curator [GTRD, ReMap, TRED]; PMID 29126285, 27924024, 17202159
- P2RX1: chromatin immunoprecipitation assay, inferred by curator [GTRD, TRED]; PMID 27924024, 17202159
- PERP: chromatin immunoprecipitation assay, inferred by curator [DoRothEA, GTRD, KEGG_via_DoRothEA, ReMap, TRED, TRRUST]; PMID 29126285, 27899662, 18431400, 31340985, 17344317, 15856024 and 3 more
- NME1: chromatin immunoprecipitation assay, inferred by curator [GTRD, ReMap, TFactS_via_DoRothea, TRED, TRRUST]; PMID 29126285, 22761861, 27924024, 12669312, 17202159, 29087512
- FKBP3: chromatin immunoprecipitation assay, inferred by curator [GTRD, ReMap, TRED]; PMID 29126285, 27924024, 17202159
- MAPK1 (mitogen-activated protein kinase 1): chromatin immunoprecipitation assay, inferred by curator [GTRD, ReMap, TRED]; PMID 29126285, 27924024, 17202159
- MCM2: chromatin immunoprecipitation assay, inferred by curator [GTRD, TRED]; PMID 27924024, 17202159
- CCNE2: chromatin immunoprecipitation assay, inferred by curator [GTRD, IntAct_via_DoRothEA, ReMap]; PMID 21741598, 29126285, 27924024, 24234451
- EGR1 (early growth response 1): chromatin immunoprecipitation assay, inferred by curator [GTRD, ReMap, TRED, TRRUST]; PMID 29126285, 16990849, 9242687, 27924024, 17202159, 29087512
- BAX: chromatin immunoprecipitation assay, electrophoretic mobility shift assay, inferred by curator [DoRothEA, GTRD, HTRI, IntAct_via_DoRothEA, KEGG_via_DoRothEA, ORegAnno, PAZAR, ReMap, TRED, TRRUST]; PMID 29126285, 18172861, 31340985, 27899662, 21859835, 15851483 and 24 more
- MMAB (metabolism of cobalamin associated B): chromatin immunoprecipitation assay, inferred by curator [GTRD, TRED]; PMID 27924024, 17202159
- MMP13: chromatin immunoprecipitation assay, inferred by curator [GTRD, ReMap, TRED]; PMID 29126285, 27924024, 17202159
- DGKB (diacylglycerol kinase beta): inferred by curator [TRED]; PMID 17202159
- DDB1: chromatin immunoprecipitation array, chromatin immunoprecipitation assay, inferred by curator [GTRD, HTRI, ORegAnno, PAZAR, TRRUST]; PMID 16357511, 26578589, 18922183, 18971253, 27924024, 29087512 and 2 more
- PCBP4: chromatin immunoprecipitation assay, inferred by curator [DoRothEA, GTRD, ReMap, TRED]; PMID 29126285, 18431400, 31340985, 27924024, 17202159
- PSEN1: chromatin immunoprecipitation assay, inferred by curator [GTRD, ReMap, TRED]; PMID 29126285, 27924024, 17202159
- PIK3CA: chromatin immunoprecipitation assay, inferred by curator [GTRD, ReMap, TRED]; PMID 29126285, 27924024, 17202159
- PPP1R7: chromatin immunoprecipitation assay, inferred by curator [GTRD, TRED]; PMID 27924024, 17202159
- ATR: chromatin immunoprecipitation assay, inferred by curator [GTRD, ReMap, TRED]; PMID 29126285, 27924024, 17202159
- ANKRD1: chromatin immunoprecipitation assay, inferred by curator [GTRD, ReMap, TRRUST]; PMID 29087512, 20599664, 29126285, 27924024
- TUBA4A: chromatin immunoprecipitation assay, inferred by curator [GTRD, ReMap, TRED]; PMID 29126285, 27924024, 17202159
- TBC1D31: chromatin immunoprecipitation assay, inferred by curator [GTRD, IntAct_via_DoRothEA, ORegAnno, PAZAR, ReMap]; PMID 29126285, 24234451, 21741598, 26578589, 18971253, 27924024
- PTEN: chromatin immunoprecipitation assay, inferred by curator [DoRothEA, GTRD, KEGG_via_DoRothEA, ReMap, TRED, TRRUST]; PMID 29126285, 27899662, 18431400, 31340985, 17344317, 27924024 and 3 more
- RASSF1: chromatin immunoprecipitation assay, electrophoretic mobility shift assay, inferred by curator [GTRD, HTRI, TRRUST]; PMID 22900683, 29087512, 27924024, 21364923
- FOXO3: chromatin immunoprecipitation assay, inferred by curator [GTRD, ReMap, TRRUST]; PMID 19299143, 29087512, 29126285, 27924024
- ZMAT3: chromatin immunoprecipitation assay, inferred by curator [GTRD, ORegAnno, PAZAR, ReMap, TRED]; PMID 29126285, 26578589, 18971253, 27924024, 17202159
- TOP2A: chromatin immunoprecipitation assay, inferred by curator [GTRD, ReMap, TRED]; PMID 29126285, 27924024, 17202159
- RCHY1 (ring finger and CHY zinc finger domain containing 1): chromatin immunoprecipitation assay, inferred by curator [GTRD, IntAct_via_DoRothEA, KEGG_via_DoRothEA]; PMID 18485870, 27924024, 24234451, 27899662
- CDX1: inferred by curator [TRED]; PMID 17202159
- ABCC2: chromatin immunoprecipitation assay, inferred by curator [GTRD, TRED]; PMID 27924024, 17202159
- IRF5: chromatin immunoprecipitation assay, inferred by curator [DoRothEA, GTRD]; PMID 18431400, 31340985, 27924024
- MLH1: chromatin immunoprecipitation assay, inferred by curator [DoRothEA, GTRD, ReMap]; PMID 18431400, 31340985, 29126285, 27924024
- JAK2: chromatin immunoprecipitation assay, inferred by curator [GTRD, ORegAnno, PAZAR, TRED]; PMID 17202159, 18971253, 27924024, 26578589
- WRN: chromatin immunoprecipitation assay, inferred by curator [GTRD, ORegAnno, PAZAR, ReMap, TRED, TRRUST]; PMID 29126285, 26578589, 18971253, 27924024, 17202159, 29087512 and 1 more
- BRCA1 (BRCA1 DNA repair associated): chromatin immunoprecipitation assay, inferred by curator [GTRD, ReMap, TRED, TRRUST]; PMID 29126285, 21742769, 9619832, 27924024, 17202159, 29087512
- CHMP4C: chromatin immunoprecipitation assay, inferred by curator [DoRothEA, GTRD, ReMap]; PMID 18431400, 31340985, 29126285, 27924024
- MAPK8: chromatin immunoprecipitation assay, inferred by curator [GTRD, ORegAnno, PAZAR, TRED]; PMID 17202159, 18971253, 27924024, 26578589
- P2RX3: inferred by curator [TRED]; PMID 17202159
- DDIT4: chromatin immunoprecipitation assay, inferred by curator [DoRothEA, GTRD, ORegAnno, PAZAR, ReMap, TRED]; PMID 29126285, 18431400, 31340985, 26578589, 18971253, 27924024 and 1 more
- CTNNB1: chromatin immunoprecipitation assay, inferred by curator [GTRD, ORegAnno, PAZAR, TFactS_via_DoRothea, TRED, TRRUST]; PMID 26578589, 11564862, 22761861, 18971253, 27924024, 19411072 and 2 more
- MKI67: chromatin immunoprecipitation assay, inferred by curator [GTRD, ORegAnno, PAZAR, ReMap, TRED, TRRUST]; PMID 29126285, 14675138, 26578589, 18971253, 27924024, 17202159 and 1 more
- PPM1J: chromatin immunoprecipitation assay, inferred by curator [DoRothEA, GTRD, ORegAnno, PAZAR, ReMap]; PMID 29126285, 18431400, 31340985, 26578589, 18971253, 27924024
- CPT1B: chromatin immunoprecipitation assay, inferred by curator [GTRD, IntAct_via_DoRothEA, ReMap]; PMID 29126285, 20227041, 27924024, 24234451
- XPO1: chromatin immunoprecipitation assay, inferred by curator [GTRD, ReMap, TRRUST]; PMID 29087512, 22284678, 29126285, 27924024
- MCM7: chromatin immunoprecipitation assay, inferred by curator [GTRD, ReMap, TRED, TRRUST]; PMID 29126285, 15899946, 27924024, 17202159, 29087512
- EEF1A2: chromatin immunoprecipitation assay, inferred by curator [GTRD, ReMap, TRED]; PMID 29126285, 27924024, 17202159
- SIAH1: chromatin immunoprecipitation assay, inferred by curator [GTRD, KEGG_via_DoRothEA, TRED, TRRUST]; PMID 27899662, 20421190, 27924024, 17202159, 29087512
- ING1: chromatin immunoprecipitation assay, inferred by curator [GTRD, ReMap, TRED, TRRUST]; PMID 29126285, 16465410, 27924024, 17202159, 29087512
- ID1: chromatin immunoprecipitation assay, inferred by curator [GTRD, ReMap, TRRUST]; PMID 16557594, 29087512, 29126285, 27924024
- TRIAP1: chromatin immunoprecipitation assay, inferred by curator [DoRothEA, GTRD, ORegAnno, PAZAR, ReMap]; PMID 29126285, 18431400, 31340985, 26578589, 18971253, 27924024
- SCN3B: chromatin immunoprecipitation assay, inferred by curator [DoRothEA, GTRD, ORegAnno, PAZAR]; PMID 18431400, 31340985, 26578589, 18971253, 27924024
- CLDN20: chromatin immunoprecipitation assay, inferred by curator [HTRI, ReMap]; PMID 17404570, 29126285, 22900683
- FOXM1: chromatin immunoprecipitation assay, inferred by curator [GTRD, ReMap, TRRUST]; PMID 29087512, 29126285, 27924024, 21518729
- CKM: inferred by curator [PAZAR, TRRUST]; PMID 8389468, 29087512, 18971253
- BIRC7: chromatin immunoprecipitation assay, inferred by curator [GTRD, TRED]; PMID 27924024, 17202159
- HSPA4: chromatin immunoprecipitation assay, inferred by curator [GTRD, ReMap, TRED]; PMID 29126285, 27924024, 17202159
- TSC2 (TSC complex subunit 2): chromatin immunoprecipitation assay, inferred by curator [DoRothEA, GTRD, KEGG_via_DoRothEA, ReMap]; PMID 29126285, 27899662, 18431400, 31340985, 27924024
- LIF: chromatin immunoprecipitation assay, inferred by curator [DoRothEA, GTRD, ORegAnno, PAZAR, ReMap]; PMID 29126285, 18431400, 31340985, 26578589, 18971253, 27924024
- UNC5B: chromatin immunoprecipitation assay, inferred by curator [GTRD, ReMap, TRED]; PMID 29126285, 27924024, 17202159
- CYP24A1: chromatin immunoprecipitation assay, inferred by curator [GTRD, IntAct_via_DoRothEA, ORegAnno, PAZAR, ReMap]; PMID 29126285, 24234451, 20227041, 26578589, 18971253, 27924024
- DKK1: chromatin immunoprecipitation assay, inferred by curator [DoRothEA, GTRD, ReMap, TFactS_via_DoRothea, TRED, TRRUST]; PMID 15229249, 10777218, 29126285, 18431400, 31340985, 22761861 and 3 more
- IGF2: chromatin immunoprecipitation assay, inferred by curator [GTRD, TRED]; PMID 27924024, 17202159
- NCAPH: chromatin immunoprecipitation assay, inferred by curator [GTRD, IntAct_via_DoRothEA, ReMap]; PMID 21741598, 29126285, 27924024, 24234451
- NOS2 (nitric oxide synthase 2): chromatin immunoprecipitation assay, inferred by curator [GTRD, ReMap, TFactS_via_DoRothea, TRED]; PMID 29126285, 22761861, 27924024, 17202159, 11092782
- CRYAB: chromatin immunoprecipitation assay, inferred by curator [GTRD, TRRUST]; PMID 21556774, 29087512, 27924024
- FNBP4: chromatin immunoprecipitation assay, inferred by curator [GTRD, ReMap, TRED]; PMID 29126285, 27924024, 17202159
- POLD1: chromatin immunoprecipitation assay, inferred by curator [GTRD, ReMap, TRED, TRRUST]; PMID 29126285, 11375983, 27924024, 17202159, 29087512
- SMPD1: chromatin immunoprecipitation assay, inferred by curator [GTRD, ReMap, TRED]; PMID 29126285, 27924024, 17202159
- EOMES: chromatin immunoprecipitation assay, inferred by curator [GTRD, ORegAnno, ReMap]; PMID 29126285, 15843459, 27924024, 26578589
- P2RX5: chromatin immunoprecipitation assay, inferred by curator [GTRD, TRED]; PMID 27924024, 17202159
- BID: chromatin immunoprecipitation assay, inferred by curator [DoRothEA, GTRD, KEGG_via_DoRothEA]; PMID 18431400, 31340985, 27924024, 27899662
- HIPK2: chromatin immunoprecipitation assay, inferred by curator [GTRD, ReMap, TRED, TRRUST]; PMID 29126285, 27924024, 11740489, 17202159, 29087512
- CCNB1: chromatin immunoprecipitation assay, inferred by curator [GTRD, ReMap, TRED, TRRUST]; PMID 29126285, 11892838, 27924024, 17202159, 29087512
- CCNA2: chromatin immunoprecipitation assay, inferred by curator [GTRD, ReMap, TRED, TRRUST]; PMID 29126285, 8270002, 27924024, 17202159, 29087512
- APAF1: chromatin immunoprecipitation assay, inferred by curator [DoRothEA, GTRD, KEGG_via_DoRothEA, ReMap, TFactS_via_DoRothea, TRED, TRRUST]; PMID 11389439, 29126285, 27899662, 15972851, 18431400, 31340985 and 6 more
- CDK1: chromatin immunoprecipitation assay, inferred by curator [GTRD, HTRI, ORegAnno, PAZAR, ReMap, TRRUST]; PMID 29126285, 19067706, 19861536, 26578589, 12889596, 18971253 and 3 more
- SERPINE1: chromatin immunoprecipitation assay, inferred by curator [DoRothEA, GTRD, KEGG_via_DoRothEA, ORegAnno, PAZAR, ReMap]; PMID 29126285, 27899662, 18431400, 31340985, 26578589, 18971253 and 1 more
- E2F2: chromatin immunoprecipitation assay, inferred by curator [GTRD, ReMap, TRED]; PMID 29126285, 27924024, 17202159
- RRM1: chromatin immunoprecipitation assay, inferred by curator [GTRD, ORegAnno, ReMap]; PMID 29126285, 15843459, 27924024, 26578589
- OGG1: chromatin immunoprecipitation assay, electrophoretic mobility shift assay, inferred by curator [GTRD, HTRI, ReMap, TRRUST]; PMID 29126285, 16293709, 27924024, 29087512, 22900683
- CASP6: chromatin immunoprecipitation assay, inferred by curator [DoRothEA, GTRD, ReMap]; PMID 18431400, 31340985, 29126285, 27924024
- CCNG1: chromatin immunoprecipitation assay, inferred by curator [DoRothEA, GTRD, KEGG_via_DoRothEA, ORegAnno, PAZAR, ReMap, TRED]; PMID 29126285, 27899662, 18431400, 31340985, 26578589, 18971253 and 2 more
- TYRP1: chromatin immunoprecipitation assay, inferred by curator [DoRothEA, GTRD, TFactS_via_DoRothea, TRED]; PMID 10640990, 18431400, 31340985, 22761861, 27924024, 17202159
- NTHL1: chromatin immunoprecipitation assay, inferred by curator [GTRD, ReMap, TRED]; PMID 29126285, 27924024, 17202159
- PMAIP1: chromatin immunoprecipitation assay, inferred by curator [GTRD, KEGG_via_DoRothEA, ORegAnno, PAZAR, ReMap, TRED, TRRUST]; PMID 29126285, 27899662, 26578589, 14695212, 18971253, 15856024 and 3 more
- REEP5: chromatin immunoprecipitation assay, inferred by curator [GTRD, ReMap, TRRUST]; PMID 8557038, 29087512, 29126285, 27924024
- ANTXR1: chromatin immunoprecipitation assay, inferred by curator [GTRD, ReMap, TRED, TRRUST]; PMID 29126285, 27924024, 11711532, 17202159, 29087512
- HIPK1 (homeodomain interacting protein kinase 1): chromatin immunoprecipitation assay, inferred by curator [GTRD, ReMap, TRED]; PMID 29126285, 27924024, 17202159
- UBE2L3 (ubiquitin conjugating enzyme E2 L3): chromatin immunoprecipitation assay, inferred by curator [GTRD, ORegAnno, PAZAR, TRED]; PMID 17202159, 18971253, 27924024, 26578589
- TUBA1C: chromatin immunoprecipitation assay, inferred by curator [GTRD, IntAct_via_DoRothEA, ReMap]; PMID 29126285, 20227041, 27924024, 24234451
- BTG3: chromatin immunoprecipitation assay, inferred by curator [GTRD, ORegAnno, PAZAR, TRRUST]; PMID 26578589, 18590053, 18971253, 27924024, 29087512
- PML: chromatin immunoprecipitation assay, inferred by curator [DoRothEA, GTRD, ReMap, TFactS_via_DoRothea, TRED, TRRUST]; PMID 29126285, 18431400, 31340985, 14992722, 22761861, 27924024 and 2 more
- THBS1: chromatin immunoprecipitation assay, inferred by curator [GTRD, KEGG_via_DoRothEA, ReMap, TRED, TRRUST]; PMID 29126285, 27899662, 10029407, 19826414, 27924024, 10101800 and 2 more
- FANCC (FA complementation group C): chromatin immunoprecipitation assay, electrophoretic mobility shift assay, inferred by curator [DoRothEA, GTRD, HTRI, ORegAnno, PAZAR, ReMap]; PMID 29126285, 31340985, 18431400, 26578589, 9063748, 18971253 and 2 more
- DUSP5 (dual specificity phosphatase 5): chromatin immunoprecipitation assay, inferred by curator [DoRothEA, GTRD, HTRI, ReMap]; PMID 29126285, 18431400, 31340985, 12944906, 27924024, 22900683
- MRTFB: chromatin immunoprecipitation assay, inferred by curator [GTRD, IntAct_via_DoRothEA, ReMap]; PMID 29126285, 20227041, 27924024, 24234451
- SIRT1: chromatin immunoprecipitation assay, inferred by curator [GTRD, ReMap, TRED]; PMID 29126285, 27924024, 17202159
- MCL1: chromatin immunoprecipitation assay, inferred by curator [GTRD, ReMap, TRRUST]; PMID 19411072, 29087512, 29126285, 27924024
- AQP3: chromatin immunoprecipitation assay, inferred by curator [GTRD, ReMap, TRRUST]; PMID 29126285, 29087512, 11231003, 27924024
- TNFRSF10B: chromatin immunoprecipitation assay, inferred by curator [DoRothEA, GTRD, KEGG_via_DoRothEA, ORegAnno, PAZAR, ReMap, TRED, TRRUST]; PMID 29126285, 19351839, 27899662, 18431400, 11313989, 15964798 and 9 more
- XIAP: chromatin immunoprecipitation assay, inferred by curator [GTRD, TRED]; PMID 27924024, 17202159
- NINJ2: chromatin immunoprecipitation assay, inferred by curator [GTRD, TRED]; PMID 27924024, 17202159
- SKP2: chromatin immunoprecipitation assay, inferred by curator [GTRD, IntAct_via_DoRothEA, ReMap]; PMID 29126285, 20227041, 27924024, 24234451
- ETS2: chromatin immunoprecipitation assay, inferred by curator [GTRD, TRED]; PMID 27924024, 17202159
- SMPD3: chromatin immunoprecipitation assay, inferred by curator [GTRD, ORegAnno, PAZAR, ReMap, TRED]; PMID 29126285, 26578589, 18971253, 27924024, 17202159
- BIRC3: chromatin immunoprecipitation assay, inferred by curator [GTRD, ReMap, TRED]; PMID 29126285, 27924024, 17202159
- GML: inferred by curator [DoRothEA, ORegAnno, PAZAR, TFactS_via_DoRothea, TRED, TRRUST]; PMID 18431400, 31340985, 26578589, 10717525, 22761861, 18971253 and 2 more
- TK1: chromatin immunoprecipitation assay, inferred by curator [GTRD, ReMap, TRED]; PMID 29126285, 27924024, 17202159
- P2RX6: chromatin immunoprecipitation assay, inferred by curator [DoRothEA, GTRD, TRED]; PMID 18431400, 31340985, 17202159, 27924024
- TGM1: chromatin immunoprecipitation assay, inferred by curator [GTRD, ReMap, TRED]; PMID 29126285, 27924024, 17202159
- CDC14B: chromatin immunoprecipitation assay, inferred by curator [GTRD, ReMap, TRED]; PMID 29126285, 27924024, 17202159
- PRDM1 (PR/SET domain 1): chromatin immunoprecipitation assay, inferred by curator [DoRothEA, GTRD, ORegAnno, PAZAR, ReMap]; PMID 29126285, 18431400, 31340985, 26578589, 18971253, 27924024
- RPS6KA1: chromatin immunoprecipitation assay, inferred by curator [GTRD, TRED]; PMID 27924024, 17202159
- SESN1 (sestrin 1): chromatin immunoprecipitation assay, inferred by curator [DoRothEA, GTRD, KEGG_via_DoRothEA, ORegAnno, PAZAR, ReMap, TRED]; PMID 29126285, 27899662, 18431400, 31340985, 26578589, 18971253 and 2 more
